# HESPERETIN

Organism: Homo sapiens
Source: Harmonizome dataset DGIdb Drug Targets 2026
Set type: drug
Association: protein-drug associations by data aggregation and curation
Measurement: association by data aggregation

A trihydroxyflavanone having the three hydroxy gropus located at the 3'-, 5- and 7-positions and an additional methoxy substituent at the 4'-position. (Chemical Entities of Biological Interest Ontology, CHEBI_28230)

Genes (9):
TGFBR2, DGAT1, NR1H3, PPARG, HIF1A, CYP2C9, CYP2C19, CYP1A2, CYP3A4

Link: https://dgidb.org/results?searchType=drug&searchTerms=HESPERETIN
